# positive regulation of cellular protein catabolic process (GO:1903364)

Organism: Drosophila melanogaster
Source: FlyEnrichr library GO Biological Process GeneRIF
Set type: genes linked to the term through PubMed papers that mention both

Genes (22):
ap, Arp1, Cdk1, dpp, Egfr, eve, Fur1, jumu, mol, N, ninaE, Nlg4, osk, p115, PIP4K, Rab5, Rbfox1, robo2, scrib, sli, Su(H), tkv
